Compound: RECILISIB
Species: Homo sapiens
Database: DGIdb

Targets (8):
- PIK3CA (phosphatidylinositol-4,5-bisphosphate 3-kinase catalytic subunit alpha): inhibitor; ChEMBL
- PIK3CD (phosphatidylinositol-4,5-bisphosphate 3-kinase catalytic subunit delta): inhibitor; ChEMBL
- PIK3R3 (phosphoinositide-3-kinase regulatory subunit 3): inhibitor; ChEMBL
- PIK3R2 (phosphoinositide-3-kinase regulatory subunit 2): inhibitor; ChEMBL
- PIK3CB (phosphatidylinositol-4,5-bisphosphate 3-kinase catalytic subunit beta): inhibitor; ChEMBL
- PIK3R5 (phosphoinositide-3-kinase regulatory subunit 5): inhibitor; ChEMBL
- PIK3R1 (phosphoinositide-3-kinase regulatory subunit 1): inhibitor; ChEMBL
- PIK3CG (phosphatidylinositol-4,5-bisphosphate 3-kinase catalytic subunit gamma): inhibitor; ChEMBL
